Set: DG(20:5(5Z,8Z,11Z,14Z,17Z)/20:4(8Z,11Z,14Z,17Z)/0:0)
Species: Homo sapiens
Database: Harmonizome dataset HMDB Metabolites of Enzymes
Link: http://www.hmdb.ca/metabolites/HMDB07577
Set type: metabolite
Association: protein-metabolite associations by manual literature curation
Measurement: association by literature curation

Genes (120):
DGKB RASGRP4 GMIP VAV3 PLCH2 ARHGAP45 CHPT1 GAL3ST1 ARHGEF28 CHN2 PRKCI DGKK DGKZ LPL ARHGAP29 PDZD8 PRKCG RASGRP1 PLCB2 CHN1 PNLIPRP3 KSR1 PRKCA DGKE UNC13B
PRKCE CEL MOGAT3 PNLIP ROCK1 PLCZ1 AWAT2 PLEKHM1 ROCK2 CDC42BPA PNPLA2 AWAT1 PNPLA3 PLCB4 DGAT1 RASGRP2 PNLIPRP1 PRKCB CDIPT TRPC7 LIPG ARAF STAC2 TRPC6 MYO9B
PRKCQ CDC42BPG PLCD4 DAGLA CDS1 PNPLA4 VAV1 TNS2 CDS2 PLCG2 SGMS1 RAF1 PLPP1 PNLIPRP2 CIT VAV2 DGKI DGKG PLCE1 RACGAP1 AKAP13 RAPGEF2 RASSF5 PITPNM1 PLCH1
PRKCH MYO9A AGK RASGRP3 DGKD DGKA PLEKHM3 MOGAT1 PRKCD DEF8 PLPP2 LIPE KSR2 PGS1 PLCD1 PLCD3 PLEKHM1P1 DGAT2L6 DAGLB PCYT1A LIPC PRKCZ SNTG1 DGKH CDC42BPB
PLCG1 MOGAT2 STAC3 STAC ARHGEF2 PLCB1 PRKD2 PRKD1 PLPP3 TRPC3 SGMS2 UNC13A DGKQ PRKD3 RASSF1 UNC13C PLCB3 BRAF LIPF DGAT2
